microRNA set: self proteolysis (GO:0097264)
Species: Homo sapiens
Database: miEAA, GO Annotations indirect mature

microRNAs (244):
hsa-miR-4649-3p, hsa-miR-3150b-3p, hsa-miR-4257, hsa-miR-377-5p, hsa-miR-6882-3p, hsa-miR-4698, hsa-miR-21-5p, hsa-miR-19b-1-5p, hsa-miR-151b, hsa-miR-3689c, hsa-miR-29a-3p, hsa-miR-3612, hsa-miR-593-3p, hsa-miR-548al, hsa-miR-297, hsa-miR-6499-3p, hsa-miR-485-5p, hsa-miR-1910-3p, hsa-miR-940, hsa-miR-4756-5p, hsa-miR-6883-5p, hsa-miR-5000-5p, hsa-miR-6867-5p, hsa-miR-4265, hsa-miR-3613-3p,
hsa-miR-138-5p, hsa-miR-8063, hsa-miR-4460, hsa-miR-4695-5p, hsa-miR-1292-3p, hsa-miR-6127, hsa-miR-7160-5p, hsa-miR-1184, hsa-miR-1343-5p, hsa-miR-3926, hsa-miR-6811-5p, hsa-miR-887-5p, hsa-miR-29b-3p, hsa-miR-4689, hsa-miR-29c-3p, hsa-miR-6742-3p, hsa-miR-1-3p, hsa-miR-4445-3p, hsa-miR-192-5p, hsa-miR-6764-3p, hsa-miR-4478, hsa-miR-4510, hsa-miR-3160-3p, hsa-miR-526b-5p, hsa-miR-140-3p,
hsa-miR-3191-5p, hsa-miR-296-3p, hsa-miR-4421, hsa-miR-375-3p, hsa-miR-4708-3p, hsa-miR-6880-5p, hsa-miR-548az-5p, hsa-miR-5196-5p, hsa-miR-595, hsa-miR-6513-5p, hsa-miR-4533, hsa-miR-376b-3p, hsa-miR-450a-1-3p, hsa-miR-767-5p, hsa-miR-4668-5p, hsa-miR-335-5p, hsa-miR-324-3p, hsa-miR-4764-5p, hsa-miR-3165, hsa-miR-382-3p, hsa-miR-431-5p, hsa-miR-8073, hsa-miR-17-3p, hsa-miR-6735-3p, hsa-miR-6891-5p,
hsa-miR-3158-5p, hsa-miR-5688, hsa-miR-34a-5p, hsa-miR-548s, hsa-miR-665, hsa-miR-3672, hsa-miR-2467-3p, hsa-miR-6884-5p, hsa-miR-609, hsa-miR-6797-5p, hsa-miR-6861-5p, hsa-miR-6511b-5p, hsa-miR-5706, hsa-miR-6811-3p, hsa-miR-4635, hsa-miR-4728-5p, hsa-miR-4456, hsa-miR-3689b-3p, hsa-miR-7150, hsa-miR-4433b-3p, hsa-miR-216a-5p, hsa-miR-194-5p, hsa-miR-6732-3p, hsa-miR-30c-2-3p, hsa-miR-363-5p,
hsa-miR-10b-5p, hsa-miR-3173-3p, hsa-miR-9500, hsa-miR-487b-5p, hsa-miR-744-3p, hsa-miR-500b-5p, hsa-miR-6893-5p, hsa-miR-877-3p, hsa-miR-6079, hsa-miR-1266-5p, hsa-miR-487a-5p, hsa-miR-8071, hsa-miR-629-5p, hsa-miR-6772-5p, hsa-miR-6514-3p, hsa-miR-1471, hsa-miR-642a-5p, hsa-miR-296-5p, hsa-miR-1185-5p, hsa-miR-558, hsa-miR-6779-5p, hsa-miR-455-3p, hsa-miR-4725-5p, hsa-miR-548t-5p, hsa-miR-6895-3p,
hsa-miR-6516-5p, hsa-miR-4487, hsa-miR-151a-5p, hsa-miR-2392, hsa-miR-5682, hsa-miR-362-5p, hsa-let-7a-5p, hsa-miR-3202, hsa-miR-4747-5p, hsa-miR-3689a-3p, hsa-miR-6818-5p, hsa-miR-16-5p, hsa-miR-2861, hsa-miR-605-5p, hsa-miR-6780a-5p, hsa-miR-3122, hsa-miR-4455, hsa-miR-376a-3p, hsa-miR-219a-1-3p, hsa-miR-4710, hsa-miR-1224-5p, hsa-miR-223-5p, hsa-miR-4782-5p, hsa-miR-3913-5p, hsa-miR-4724-5p,
hsa-miR-330-5p, hsa-miR-5196-3p, hsa-miR-140-5p, hsa-miR-3177-3p, hsa-miR-4739, hsa-miR-221-5p, hsa-miR-544a, hsa-miR-215-5p, hsa-miR-4296, hsa-miR-769-5p, hsa-miR-4742-5p, hsa-miR-149-3p, hsa-miR-216b-5p, hsa-miR-548c-3p, hsa-miR-939-5p, hsa-miR-339-5p, hsa-miR-7855-5p, hsa-miR-661, hsa-miR-6785-5p, hsa-miR-147a, hsa-miR-518c-5p, hsa-miR-26b-5p, hsa-miR-4781-3p, hsa-miR-6799-5p, hsa-miR-4722-5p,
hsa-miR-378j, hsa-miR-326, hsa-miR-6745, hsa-miR-4322, hsa-miR-650, hsa-miR-3915, hsa-miR-6771-5p, hsa-miR-6129, hsa-miR-1468-3p, hsa-miR-1260b, hsa-miR-7106-5p, hsa-miR-6809-5p, hsa-miR-4704-3p, hsa-miR-4313, hsa-miR-6818-3p, hsa-miR-10a-5p, hsa-miR-495-3p, hsa-miR-6824-3p, hsa-miR-1273h-5p, hsa-miR-567, hsa-miR-7977, hsa-miR-3978, hsa-miR-3682-5p, hsa-miR-4779, hsa-miR-383-3p,
hsa-miR-1827, hsa-miR-4768-3p, hsa-miR-4793-5p, hsa-miR-6864-3p, hsa-miR-4797-5p, hsa-miR-15a-5p, hsa-miR-6746-5p, hsa-miR-3190-5p, hsa-miR-1224-3p, hsa-miR-6887-3p, hsa-miR-3929, hsa-miR-1205, hsa-miR-203b-5p, hsa-miR-4518, hsa-miR-1913, hsa-miR-106b-5p, hsa-miR-6788-5p, hsa-miR-6839-5p, hsa-miR-6133, hsa-miR-214-5p, hsa-miR-4786-5p, hsa-miR-6858-5p, hsa-miR-6808-5p, hsa-miR-224-3p, hsa-miR-3188,
hsa-miR-5699-3p, hsa-miR-4493, hsa-miR-6511a-5p, hsa-miR-4784, hsa-miR-30b-3p, hsa-miR-1321, hsa-miR-7108-3p, hsa-miR-6718-5p, hsa-miR-1249-5p, hsa-miR-4684-5p, hsa-miR-6130, hsa-miR-1260a, hsa-miR-6086, hsa-miR-4711-3p, hsa-miR-6871-3p, hsa-miR-6798-5p, hsa-miR-30c-1-3p, hsa-miR-555, hsa-miR-522-3p
